# LINC01741

Organism: Homo sapiens
Source: Enrichr library lncHUB lncRNA Co-Expression
Set type: genes whose expression correlates most with the named gene across public RNA-seq samples
Resource: https://amp.pharm.mssm.edu/lnchub/

Genes (100):
APC2, ASIC1, ASIC4, ATCAY, BCAN, BCAS1, BEST3, CA10, CACNG2, CACNG4, CMTM5, CRB1, CSMD3, DGKB, DGKG, DLGAP2, DLL3, DNER, DRP2, DSCAM, DSCAML1, EPHB1, EPN2, FAM110B, FAM13C,
FAM184B, FAM222A, FCHSD2, FGF12, FXYD6, GALNT13, GDAP1L1, GPR158, GPR17, GPR179, GPR37L1, GRIA3, GRIA4, GRIK2, GRIK4, HIP1R, IGSF9B, KIAA1755, KIF21B, LHFPL3, LIMS2, LRRC4C, LRRTM2, LRRTM3, MAP2,
MAPK8IP3, MEGF11, MMD2, MYO16, NEU4, NLGN2, NLGN3, NRXN2, OLIG1, OLIG2, PACC1, PCDHGA10, PCDHGA12, PCDHGA5, PCDHGB1, PCDHGC3, PCDHGC4, PHYHIPL, PID1, PLPPR1, RAP2A, RASGEF1C, RGR, RND2, RNF112,
SCD5, SCN3A, SHC3, SHD, SLAIN1, SLC35F1, SLIT1, SMIM18, SMOC1, SOX6, SOX8, SPACA5B, TCF12, TECTA, TMEM132B, TMEM169, TNR, TOX, TRIM67, TRIM9, UST, VIPR2, ZCCHC24, ZDHHC22, ZNF488
